# hair disease

Organism: Homo sapiens
Source: Harmonizome dataset DISEASES Text-mining Gene-Disease Association Evidence Scores
Set type: disease
Association: gene-disease associations from automated text-mining of biomedical literature
Measurement: association by text-mining

An integumentary system disease that is located_in hair. (Human Disease Ontology, DOID_421)

Genes (637):
ATP7A, DSG4, LPAR6, LIPH, LPP, MBTPS2, VDR, KRT86, DNAH8, CP, KRT74, BTD, SLC29A3, SOX18, HOXC13, CD4, KRT71, HR, ATOX1, KRT15, CDSN, AIRE, AR, EDA2R, EBP,
CLEC2A, IKBKG, FOXN1, KRT85, SHBG, DCAF17, EGFR, PKP1, POMC, ABCC9, SRD5A2, UROS, APCDD1, TXNL1, KRT81, TRPS1, EPS8L3, DBH, KRT25, RBM28, UROD, SLC39A4, TOP1, SURF1, USP53,
PLEKHG7, ALPG, ALPP, ALPL, DSP, RIN2, CYP27B1, ERBB2, COL17A1, KRT33B, KRT14, COL23A1, PRMT9, LMNA, CD200, FGF5, KRT75, HLA-C, LRTM1, FLG, CCS, HLCS, EDA, ZDHHC13, JUP,
POC1A, SLITRK1, IFRD2, ALB, ATP7B, FIBP, TCHH, KRT37, MSS51, CRISP1, ATP13A1, NISCH, HACD3, RASSF9, SNRPE, KRT17, IKZF4, INS, FGF18, ULBP3, ZNF271P, CD79A, ALX4, TMEM184C, DHODH,
LOX, DSG1, LCE5A, COX17, IVL, ARMC9, IFNA2, KRT83, ICAM1, SULT2A1, GJB2, IGF1, IGLV1-40, COX19, ZNF397, CDAN1, PGGT1B, CYP24A1, DSC3, HTRA1, CSF3, PAM, STX17, GJB6, MED4,
IL1A, DSC2, PINX1, LORICRIN, VEZT, FGF7, CCDC88B, CYCS, KRT6A, SPINK4, TRPV3, ST14, NSDHL, MED1, TYMS, KLK3, AP3S1, ZNF396, IFNA1, OAT, HSD3B1, TNF, IGLV1-44, ADGRF1, HLA-B,
TNFRSF1B, NPS, TYR, DKK1, GSDMA, PDLIM1, NPHS1, CASP14, COPB1, PRSS8, MORC3, COPZ1, EPC2, DAGLB, ARID1B, ESR1, ERAL1, CRH, PTH, WNT10A, TGFB1, SOD2, GNLY, IL2, KRT16,
GOT1, PLCD3, CDH3, MLPH, CTSV, EDARADD, KRT24, KRT2, EFNA3, PTGDR2, RPL21, GOT2, SCO1, SHH, LEF1, SLC22A14, DCLRE1C, SMARCE1, CNGA1, APPL1, VPS37A, COMMD1, TRH, PIMREG, KCNE2,
FOXK1, KRTAP11-1, LCK, ATP11A, SRD5A1, OTUD4, COG7, ARAP3, PLXNA1, KRT1, STS, FASLG, RNF216, OTUD4P1, SVIL, SNX27, CABIN1, ZNF24, HLA-A, CDCA2, AP1S1, KCNJ8, PRL, PTPN22, TAC1,
ZNF12, WDR11, SERPINB13, SLC33A1, PLCD1, PTGDS, TAB2, KDM5A, P4HA1, HSPA1B, DYNLT4, FOXK2, NCOR1, LAMB3, ANTXR1, FPR2, CTLA4, MGP, NECTIN1, FOXC2, CTSL, GTF2H4, LPAR4, UTP4, IL1RN,
PTCH2, IL3, PPP4C, SLC39A1, CCNE1, MS4A2, TG, HSD17B1P1, CRTAM, DEFB4A, CD34, GZMB, EPS15, PRKDC, RPLP2, EDAR, PROCR, IL1B, LPAR5, OFD1, ERC2, TPO, FST, MIF, DGAT1,
WNT3A, FBF1, HRNR, SPINT1, DPP9, IL2RA, PMEL, DBI, APOL2, MX1, KLRK1, SEZ6L2, FRRS1L, COX5A, DCPS, CACNA2D3, MLX, NDUFS7, DPP8, ABCA5, ZMPSTE24, GGT1, NOTCH4, PGR, GGN,
NECTIN4, CRHR1, SLC24A4, GNA12, PHF6, RORA, CXCR3, SCO2, MBD4, SOX21, EHMT2, FTL, FTH1, KRT38, MMP8, ALX3, TH, ASS1, CALCA, PGK1, RAG1, GPX1, ALX1, NTF4, HTR3A,
TMPO, ASIP, JPT1, AXIN2, CRP, DMTN, MKNK2, WDR13, BAAT, CHURC1, KDM4A, GGT2P, HOXA3, MC2R, CD68, NCAM1, KIR2DS4, KAT6B, PAICS, CCL11, SKIL, GPX2, FGF13, GPC6, MYOZ2,
COX11, HLA-DMB, ABCC8, ZNHIT2, KDM4C, TTC12, TRPV5, SETD7, CXCL9, HLA-DQA1, CCL27, CXCL10, GCNA, HGFAC, IL31, TYMP, HLA-DQA2, SLC30A4, PSIP1, ODC1, HSPA1A, STUB1, AGR3, SHARPIN, INSR,
SLC16A2, SELENOS, KMT2A, INCENP, C3, DSG3, FOXP3, CKAP4, MTX3, WRN, SLC39A2, TGM1, CBS, CREB3L4, GRHL1, SCD, DNTT, TGOLN2, SLC5A11, CRHR2, GPX4, MPLKIP, IL4, SRY, CA6,
IL16, KIN, STK24, BAX, HDAC1, CLTB, GALR3, ALDH18A1, TXNRD1, C12orf57, HRAS, CACNB4, PIDD1, NDUFS2, MAGEE1, HLA-DRB1, WASL, ZNF365, BAG4, FZD3, PRDX5, TP53, LGR4, SLC7A4, VCAN,
TXNRD2, TRPV6, KDM4B, SCAP, PDSS1, FGFR2, CFP, CARD17P, IFNG, NEXN, HDAC2, MYLIP, GLI1, ICAM2, GPX5, PAX1, FMN2, ZKSCAN7, TNFRSF19, AFDN, NGFR, MKNK1, TACR1, PTPN12, PTPRD,
HLA-DRB5, HERC2, BTNL2, CMAS, EGLN2, NTF3, TLR1, MME, B3GAT1, HLA-DQB1, SP100, FAIM2, PTPN11, CD44, IGKV1D-42, LRPPRC, RAB3GAP1, ARID1A, SETBP1, IL5, BANF1, CYP11B1, HIRA, HDAC9, LAX1,
BMAL1, GALR2, KNL1, COPA, NPAT, PTGDR, SMO, CD8B, PDE9A, STAR, CST6, RECQL4, CDK13, CD33, LAMA5, HSD17B6, VPS33B, SLC31A1, PMP2, POU1F1, CDK2, CYP21A2, CYP2C8, FOXQ1, ERBB3,
FA2H, CLDN1, IL10RA, HIVEP3, CD72, SMARCB1, MRS2, MSX2, SMARCA4, SOX3, PSMA2, RXRA, RGMB, DPAGT1, ATP1A3, CCL26, CFL1, TALDO1, CD163, BMP2K, MASP2, ST13, TARS1, FABP2, CPOX,
ASRGL1, CCR3, SUOX, DYNLT1, ATP2A1, BPGM, PGAM2, CLDN16, NR4A1, SIL1, NIPBL, HDAC7, PNLIP, ASL, PTER, ICOSLG, STAT2, PGAM1, ORM1, HSPA9, CHD7, NONO, KCNJ11, ATP6V0A2, ACTB,
VCP, KLRC2, ATP13A2, IL18R1, TDO2, PRKD1, MLANA, USP9X, PYCR1, CLEC16A, ACTG1, SDHAF2, MYBPC1, KLF10, BCS1L, AFG2A, IGFBP3, F10, MECOM, ATP1A2, CFD, FCRL3, AGO2, RARB, MICA,
CD40, TIA1, ADORA1, FIP1L1, EXT1, SOS1, ESAM, IL18BP, TBX21, WNK1, JAK1, HMOX2, IL2RG, C5, WNT5A, NGF, LRBA, CCL22, NDP, TFF3, GAN, CCR8, GNRH1, RAC3, FKBP4,
B2M, RAC1, CD19, PMS2, EREG, NPTX2, SHOX, FER, TES, LIG3, CD80, SLC6A15, NELFCD, REN, KDM1A, OR10R2, SMARCA2, GOLPH3, CXCR5, CRHBP, F2, WAS, SLC2A1, IGF2R, NR3C1,
TGM3, GART, GCGR, IGLV2-8, FRAS1, SIN3A, MCAT, NES, IL7R, OCA2, RPL22, TRAF1
